Gene set: EIF2AK1
Organism: Homo sapiens
Source: Harmonizome dataset PhosphoSitePlus Substrates of Kinases
Set type: kinase
Association: substrate-kinase associations from low-throughput or high-throughput phosphoproteomics data
Measurement: association by data aggregation
eukaryotic translation initiation factor 2-alpha kinase 1. The protein encoded by this gene acts at the level of translation initiation to downregulate protein synthesis in response to stress. The encoded protein is a kinase that can be inactivated by hemin. Two transcript variants encoding different isoforms have been found for this gene. [provided by RefSeq, Aug 2008] (NCBI Entrez Gene Database, 27102)
Link: http://www.ncbi.nlm.nih.gov/gene/27102

Genes (2):
- EIF2AK1 (eukaryotic translation initiation factor 2 alpha kinase 1)
- EIF2S1 (eukaryotic translation initiation factor 2 subunit alpha)
